Set: interstrand cross-link repair (GO:0036297)
Species: Danio rerio
Database: FishEnrichr library GO Biological Process 2018
Set type: genes annotated to a Gene Ontology biological process

Genes (10):
dclre1a, dclre1b, dclre1c, ercc4, exo5, fan1, msh2, msh6, slx4, xpa
